Organism: Homo sapiens
Source: DSigDB
Evidence: text mining of abstracts

Genes named with it (1):
- CHEK1 (checkpoint kinase 1): PMID 21430130, 22417802, 21540473, 22905155, 21958871

Compound: 7-Hydroxystaurosporine
